adult posterior dorsal mesothoracic nerve
Drosophila melanogaster, Alliance of Genome Resources curated wild-type expression

A nerve that arises from the adult ventral nerve cord, just posterior to the root of the anterior dorsal mesothoracic nerve (Power, 1948; Court et al., 2020). It projects posteriolaterally before branching, with one branch innervating the tergal depressor of the trochanter (muscle 66), while the other branch forms further, terminal branches that innervate targets including the dorsal longitudinal indirect flight muscle (Power, 1948; Court et al., 2020).

Identifier: FBbt:00004061
Synonyms: PDM; PDMN
Parent terms: is a mesothoracic nerve; part of adult mesothoracic segment; part of adult peripheral nervous system

Genes expressed here (1):
- NaCP60E (Na channel protein 60E): (adult stage, immunohistochemistry) PMID:12488978
